Organism: Homo sapiens
Source: Gene Ontology annotations
Aspect: molecular function
Evidence codes: IDA direct assay

Genes annotated directly (1):
- RPS3 (ribosomal protein S3): enables, IDA PMID:19656744

GO term: oxidized pyrimidine DNA binding
Binding to a DNA region containing an oxidized pyrimidine residue.
Identifier: GO:0032358
Synonyms: oxidised pyrimidine DNA binding; oxidized pyrimidine base DNA binding; oxidized pyrimidine nucleobase DNA binding
Parent terms: is a oxidized DNA binding
